# CoA-ligase activity

Organism: Dictyostelium discoideum
Source: Gene Ontology annotations
Aspect: molecular function
Evidence codes: IBA biological aspect of ancestor; IEA electronic annotation

Catalysis of the reaction: substrate + ATP + CoASH = AMP + diphosphate + substrate-CoA.

Genes annotated directly (3):
- DDB_G0276321 (AMP-dependent synthetase and ligase domain-containing protein): enables, IEA
- DDB_G0276337 (AMP-dependent synthetase and ligase domain-containing protein): enables, IEA
- DDB_G0279561 (AMP-dependent synthetase and ligase domain-containing protein): enables, IEA

Genes annotated directly: enables, IBA (4):
4cl3, DDB_G0289539, 4cl1, 4cl2

Further genes annotated to more specific terms (33):
- acsA (acetyl-CoA ligase)
- aslA-1 (hypothetical protein)
- aslB (hypothetical protein)
- aslC-1 (hypothetical protein)
- aslC-2 (hypothetical protein)
- aslD-1 (hypothetical protein)
- aslD-2 (hypothetical protein)
- aslE (hypothetical protein)
- aslF (hypothetical protein)
- aslG-1 (hypothetical protein)
- aslG-2 (hypothetical protein)
- aslH (hypothetical protein)
- aslI-1 (hypothetical protein)
- aslI-2 (hypothetical protein)
- aslJ-1 (hypothetical protein)
- aslJ-2 (hypothetical protein)
- aslK-1 (hypothetical protein)
- aslK-2 (hypothetical protein)
- aslL-1 (hypothetical protein)
- aslL-2 (hypothetical protein)
- aslM (AMP-dependent synthetase and ligase domain-containing protein)
- aslN (AMP-dependent synthetase and ligase domain-containing protein)
- aslO-1 (hypothetical protein)
- aslO-2 (hypothetical protein)
- DDB_G0270106 (hypothetical protein)
- DDB_G0278083 (hypothetical protein)
- DDB_G0284963 (hypothetical protein)
- DDB_G0288001 (hypothetical protein)
- fcsA (fatty acyl-CoA synthetase)
- fcsB (fatty acyl-CoA synthetase)
- scsA (GTP-specific succinyl-CoA synthetase alpha subunit)
- scsB (GTP-specific succinyl-CoA synthetase beta subunit)
- scsC (ATP-specific succinyl-CoA synthetase beta subunit)

Identifier: GO:0016405
Parent terms: is a acid-thiol ligase activity
Child terms with annotated genes: acetyl-CoA synthetase activity (3); succinate-CoA ligase activity (3); 4-coumarate-CoA ligase activity (3); fatty acid-CoA ligase activity (32)
